Organism: Bos taurus
Source: Gene Ontology annotations
Aspect: molecular function
Evidence codes: IBA biological aspect of ancestor; IEA electronic annotation; ISS sequence or structural similarity

Genes annotated directly (3):
- CASP4 (caspase 4, apoptosis-related cysteine peptidase): enables, ISS
- LBP: enables, IBA; IEA; ISS
- NR4A1 (nuclear receptor subfamily 4 group A member 1): enables, ISS

Genes annotated directly: enables, IEA (10):
- SELP (selectin P)
- LY96 (lymphocyte antigen 96)
- ADGRB1 (adhesion G protein-coupled receptor B1)
- DEFB114 (defensin beta 114)
- DROSHA (drosha ribonuclease III)
- PTAFR (platelet activating factor receptor)
- H2BC11 (H2B clustered histone 11)
- CD6 (CD6 molecule)
- PSMA1 (proteasome 20S subunit alpha 1)
- SCARB1 (scavenger receptor class B member 1)

Genes annotated directly: enables, IBA (14):
- CATHL6 (cathelicidin 6)
- CAMP (cathelicidin antimicrobial peptide)
- CATHL1 (cathelicidin 1)
- BPIFA2B (BPI fold containing family A, member 2B)
- TLR4 (toll like receptor 4)
- CATHL4 (cathelicidin 4)
- LOC514978 (lipopolysaccharide-binding protein)
- BPIFA2A (BPI fold containing family A, member 2A)
- CATHL5 (cathelicidin 5)
- LOC112441508 (short palate, lung and nasal epithelium carcinoma-associated protein 2A-like)
- CATHL2 (cathelicidin 2)
- CD14 (CD14 molecule)
- BPI (bactericidal permeability increasing protein)
- G8JKZ9

GO term: lipopolysaccharide binding
Binding to a lipopolysaccharide.
Identifier: GO:0001530
Synonyms: LPS binding
Parent terms: is a lipid binding; is a carbohydrate derivative binding
